# GTEx Nerve 20-29 vs 30-39

Organism: Homo sapiens
Source: Harmonizome dataset GTEx Tissue-Specific Aging Signatures
Set type: tissue sample
Association: gene-tissue sample associations by differential expression of gene across tissue samples
Measurement: gene expression by RNA-seq

aging signature described by "GTEx [Tissue] [Background Age] vs [Sample Age]" (Genotype Tissue Expression)

Increased expression (1):
- PYHIN1 (pyrin and HIN domain family member 1)
